retinitis pigmentosa 73
Rattus norvegicus, Rat Genome Database disease ontology annotations

A retinitis pigmentosa that has material basis in mutation in the HGSNAT gene on chromosome 8p11.

Identifier: DOID:0110389
Synonyms: RP73
Parent terms: is a autosomal recessive disease; is a retinitis pigmentosa
Evidence codes: ISO sequence orthology

Genes annotated directly (1):
- Hgsnat (heparan-alpha-glucosaminide N-acetyltransferase): ISO from OMIM; ISO from ClinVar PMID:16199547
